microRNA set: NONMMUG033949
Species: Mus musculus
Database: miEAA, NPInter mature

microRNAs (3):
- mmu-miR-362-5p
- mmu-miR-6367
- mmu-miR-500-3p
